extrahepatic bile duct adenocarcinoma
Mus musculus, Alliance of Genome Resources disease annotations

An extrahepatic bile duct carcinoma that derives from epithelial cells of glandular origin.

Identifier: DOID:3495
Synonyms: adenocarcinoma of extrahepatic bile duct; extrahepatic cholangiocarcinoma; extrahepatic cholangiocarcinomas
Parent terms: is a extrahepatic bile duct carcinoma; is a bile duct adenocarcinoma
Evidence codes: IEA electronic annotation

Associated genes (4):
- Bap1 (Brca1 associated protein 1): implicated via orthology, IEA based on BAP1 (Hsa)
- Pbrm1 (polybromo 1): implicated via orthology, IEA based on PBRM1 (Hsa)
- Rac1 (Rac family small GTPase 1): marker via orthology, IEA based on RAC1 (Hsa)
- Slc7a5 (solute carrier family 7 (cationic amino acid transporter, y+ system), member 5): marker via orthology, IEA based on SLC7A5 (Hsa)
